# 19171046-tableS1b

Organism: Homo sapiens
Source: Harmonizome dataset GeneSigDB Published Gene Signatures
Set type: PubMedID
Association: gene-PubMedID associations by PubMedID of publication reporting gene signature
Measurement: association by data aggregation

Genes (96):
- VPS4B (vacuolar protein sorting 4 homolog B)
- SAA2 (serum amyloid A2)
- ADH1B (alcohol dehydrogenase 1B (class I), beta polypeptide)
- CNOT2 (CCR4-NOT transcription complex subunit 2)
- ENPP5 (ectonucleotide pyrophosphatase/phosphodiesterase family member 5)
- UBB (ubiquitin B)
- HGFAC (HGF activator)
- PPP1R3B (protein phosphatase 1 regulatory subunit 3B)
- FOLR2 (folate receptor beta)
- SH3BGRL (SH3 domain binding glutamate rich protein like)
- SDS (serine dehydratase)
- KPNA2 (karyopherin subunit alpha 2)
- FGA (fibrinogen alpha chain)
- AKR1C1 (aldo-keto reductase family 1 member C1)
- HSD11B1 (hydroxysteroid 11-beta dehydrogenase 1)
- ARHGEF1 (Rho guanine nucleotide exchange factor 1)
- FCN3 (ficolin 3)
- ADH4 (alcohol dehydrogenase 4 (class II), pi polypeptide)
- SERTAD4 (SERTA domain containing 4)
- SNRPB (small nuclear ribonucleoprotein polypeptides B and B1)
- OAF (out at first homolog)
- EI24 (EI24 autophagy associated transmembrane protein)
- HPD (4-hydroxyphenylpyruvate dioxygenase)
- TMEM25 (transmembrane protein 25)
- SLC25A20 (solute carrier family 25 member 20)
- HADH (hydroxyacyl-CoA dehydrogenase)
- F8 (coagulation factor VIII)
- ALDH2 (aldehyde dehydrogenase 2 family member)
- C1QA (complement C1q A chain)
- IGFBP3 (insulin like growth factor binding protein 3)
- FGB (fibrinogen beta chain)
- S100A8 (S100 calcium binding protein A8)
- NARS1 (asparaginyl-tRNA synthetase 1)
- ZGPAT (zinc finger CCCH-type and G-patch domain containing)
- ABCG2 (ATP binding cassette subfamily G member 2 (JR blood group))
- ABCA4 (ATP binding cassette subfamily A member 4)
- MST1 (macrophage stimulating 1)
- MGST1 (microsomal glutathione S-transferase 1)
- MT2A (metallothionein 2A)
- HLA-A (major histocompatibility complex, class I, A)
- AVPR1A (arginine vasopressin receptor 1A)
- JKAMP (JNK1/MAPK8 associated membrane protein)
- ACAT1 (acetyl-CoA acetyltransferase 1)
- PSMB8 (proteasome 20S subunit beta 8)
- TMBIM6 (transmembrane BAX inhibitor motif containing 6)
- CD302 (CD302 molecule)
- CFI (complement factor I)
- ALB (albumin)
- ALKBH7 (alkB homolog 7, RNA demethylase)
- C8B (complement C8 beta chain)
- VPS29 (VPS29 retromer complex component)
- SLC22A1 (solute carrier family 22 member 1)
- F2 (coagulation factor II, thrombin)
- FABP1 (fatty acid binding protein 1)
- CYP8B1 (cytochrome P450 family 8 subfamily B member 1)
- P4HB (prolyl 4-hydroxylase subunit beta)
- GNAI2 (G protein subunit alpha i2)
- VAV2 (vav guanine nucleotide exchange factor 2)
- IGFALS (insulin like growth factor binding protein acid labile subunit)
- MAP4K4 (mitogen-activated protein kinase kinase kinase kinase 4)
- C1S (complement C1s)
- HID1 (HID1 domain containing)
- HBD (hemoglobin subunit delta)
- LBP (lipopolysaccharide binding protein)
- HAO2 (hydroxyacid oxidase 2)
- RTN1 (reticulon 1)
- KLKB1 (kallikrein B1)
- HPCA (hippocalcin)
- HAMP (hepcidin antimicrobial peptide)
- RIPK2 (receptor interacting serine/threonine kinase 2)
- CAPN2 (calpain 2)
- SERPING1 (serpin family G member 1)
- PGBD1 (piggyBac transposable element derived 1)
- TTR (transthyretin)
- CD74 (CD74 molecule)
- CDIP1 (cell death inducing p53 target 1)
- FAM177A1 (family with sequence similarity 177 member A1)
- CYP1A1 (cytochrome P450 family 1 subfamily A member 1)
- RDH16 (retinol dehydrogenase 16)
- AFM (afamin)
- PLCB2 (phospholipase C beta 2)
- CEP192 (centrosomal protein 192)
- EEF1A1 (eukaryotic translation elongation factor 1 alpha 1)
- SH2D3A (SH2 domain containing 3A)
- NRXN1 (neurexin 1)
- CLU (clusterin)
- LY6E (lymphocyte antigen 6 family member E)
- APOC1 (apolipoprotein C1)
- OSGIN2 (oxidative stress induced growth inhibitor family member 2)
- FGFR1OP2 (FGFR1 oncogene partner 2)
- DCXR (dicarbonyl and L-xylulose reductase)
- ACY1 (aminoacylase 1)
- RPS14 (ribosomal protein S14)
- BHMT (betaine--homocysteine S-methyltransferase)
- GNAQ (G protein subunit alpha q)
- DHRS4 (dehydrogenase/reductase 4)

Study: PMID:19171046
Link: http://genesigdb.org/genesigdb/signaturedetail.jsp?signatureId=19171046-tableS1b
